Organism: Mus musculus
Source: Mouse Genome Informatics, Mammalian Phenotype annotations of single-gene genotypes
Further genes annotated only to more specific terms: 423

Genes whose perturbation gives this phenotype (17):
- Anxa6 (annexin A6): Anxa6<tm1a(EUCOMM)Wtsi>/Anxa6<tm1a(EUCOMM)Wtsi>
- Bmp4 (bone morphogenetic protein 4): Bmp4<tm1Blh>/Bmp4<+> PMID:9268572
- Cisd2 (CDGSH iron sulfur domain 2): Cisd2<tm1a(EUCOMM)Wtsi>/Cisd2<tm1a(EUCOMM)Wtsi>
- Egr1 (early growth response 1): Egr1<tm1Jmi>/Egr1<tm1Jmi> PMID:17197510
- eob (eyelids open at birth): eob/eob PMID:3149245
- Fkrp (fukutin related protein): Fkrp<tm1Itl>/Fkrp<tm1Itl> PMID:20675713
- Fmod (fibromodulin): Fmod<tm1Aol>/Fmod<tm1Aol> PMID:12766039
- Kat14 (lysine acetyltransferase 14): Kat14<tm1a(KOMP)Wtsi>/Kat14<tm1a(KOMP)Wtsi>; Kat14<tm1a(KOMP)Wtsi>/Kat14<tm1a(KOMP)Wtsi> PMID:24652767
- Lim2 (lens intrinsic membrane protein 2): Lim2<Aca47>/Lim2<+> PMID:21617753
- Mitf (melanogenesis associated transcription factor): Mitf<Mi-ws>/Mitf<Mi-ws>; Mitf<mi-rw>/Mitf<mi-rw>
- Pax6 (paired box 6): Pax6<Aey80>/Pax6<+> PMID:23592925
- Pex3 (peroxisomal biogenesis factor 3): Pex3<tm1a(EUCOMM)Wtsi>/Pex3<tm1a(EUCOMM)Wtsi>
- Prss56 (serine protease 56): Prss56<glcr4>/Prss56<glcr4> PMID:21532570
- Rpl24 (ribosomal protein L24): Rpl24<Bst>/Rpl24<+> PMID:10049578
- Slx4 (SLX4 structure-specific endonuclease subunit): Slx4<tm1a(EUCOMM)Wtsi>/Slx4<tm1a(EUCOMM)Wtsi>
- Socs7 (suppressor of cytokine signaling 7): Socs7<tm1a(EUCOMM)Wtsi>/Socs7<tm1a(EUCOMM)Wtsi>
- Spns2 (SPNS lysolipid transporter 2, sphingosine-1-phosphate): Spns2<tm1a(KOMP)Wtsi>/Spns2<tm1a(KOMP)Wtsi>

Phenotype: abnormal eye size
deviation from the average range of eye size for a given organism
Identifier: MP:0002697
Synonyms: eye size abnormalities
Parent terms: is a abnormal eye morphology
Child terms with annotated genes: macrophthalmia (9); microphthalmia (426); phthisis bulbi (1)
